Curated Gene Ontology annotations of one organism
Evidence codes: ISS sequence or structural similarity

methionyl-tRNA formyltransferase activity (molecular function, GO:0004479)
- fmt (Methionyl-tRNA formyltransferase): enables, ISS

Organism: Rickettsia amblyommatis
